# microtubule cytoskeleton organization

Organism: Schizosaccharomyces pombe
Source: Gene Ontology annotations
Aspect: biological process
Evidence codes: IBA biological aspect of ancestor; IEA electronic annotation; IMP mutant phenotype

A process that is carried out at the cellular level which results in the assembly, arrangement of constituent parts, or disassembly of cytoskeletal structures comprising microtubules and their associated proteins.

Genes annotated directly (8):
- ase1 (antiparallel microtubule cross-linking factor Ase1): involved in, IEA; IBA
- atb2 (tubulin alpha 2): involved in, IBA; IEA
- klp5 (kinesin-8 family plus-end directed microtubule motor Klp5): involved in, IMP PMID:11739790; IMP (happens during meiotic cell cycle phase) PMID:11739790
- mcp1 (protein mcp1): involved in, IEA; IBA
- nda2 (tubulin alpha 1): involved in, IMP PMID:6887245; IBA; IEA
- nda3 (beta-1 tubulin): involved in, IMP PMID:6887245; IBA
- rho3 (Rho family GTPase Rho3): involved in, IMP PMID:12415007
- tip1 (CLIP170 family protein Tip1): involved in, IMP PMID:11007487

Genes annotated directly: involved in, IBA (9):
- alp1 (tubulin-specific chaperone cofactor D Alp1)
- alp21 (tubulin-specific chaperone cofactor E)
- cam1 (calmodulin)
- cam2 (myosin I light chain Cam2)
- cdc31 (centrin)
- clp1 (Cdc14 family protein phosphatase Clp1)
- dli1 (meiotic dynein intermediate light chain Dli1/Dil1)
- SPOM_SPAC1687.14C (calcium-binding protein)
- tbc1 (tubulin specific chaperone cofactor C Tbc1)

Genes annotated directly: involved in, IEA (4):
peg1, alp16, alp6, alp4

Shown not to apply (1):
- orb6 (serine/threonine protein kinase Orb6): involved in, IMP PMID:19646873

Further genes annotated to more specific terms (47):
alp11 alp14 alp7 ark1 ask1 cdc48 csi2 cut11 cut7 dam1 dhc1 dis1 dms1 gfh1 gtb1 klp2 klp6 klp9 kms2 knk1 mal3 mcp6 mod21 msd1 mto1
mto2 mzt1 nuf2 num1 paa1 pcp1 pkl1 plo1 ppc89 rsp1 sfi1 spg4 spo13 spo15 spo2 spo4 spo6 spo7 ubx3 wdr8 ypa1 ypa2

Identifier: GO:0000226
Synonyms: microtubule cytoskeleton organisation
Parent terms: is a cytoskeleton organization; is a microtubule-based process
Child terms with annotated genes: microtubule bundle formation (7); microtubule nucleation (10); spindle organization (40); establishment or maintenance of microtubule cytoskeleton polarity (3); microtubule organizing center organization (14); microtubule polymerization or depolymerization (16); equatorial microtubule organization (1); cytoplasmic microtubule organization (17); ascospore-type prospore-specific spindle pole body remodeling (6); horsetail-astral microtubule organization (3); microtubule anchoring (5); microtubule severing (2); establishment of spindle localization (2); microtubule cytoskeleton organization involved in mitosis (33)
